Gene set: PC(22:5(7Z,10Z,13Z,16Z,19Z)/20:2(11Z,14Z))
Species: Homo sapiens
Database: Harmonizome dataset HMDB Metabolites of Enzymes
Link: http://www.hmdb.ca/metabolites/HMDB08703
Set type: metabolite
Association: protein-metabolite associations by manual literature curation
Measurement: association by literature curation

Genes (77):
PLD2, PLA2G4C, LPCAT2, PLSCR2, LYPLA2, BDH1, SGMS1, PITPNM3, PITPNM1, LPCAT1, ABCB4, PLD6, PLD1, ATP11A, PLCD3, ATP8B2, CHKA, PITPNM2, ATP8B1, PLD3, ATP10B, PITPNA, LCAT, PEBP4, PLA2G10,
PLA2G2D, CHPT1, PLA2G12B, ATP8B3, PLSCR4, PCYT1A, PEMT, PITPNB, LRAT, PEBP1, PLA2G1B, LPCAT3, PLTP, PLA2G4E, PLSCR5, SCGB1A1, PTDSS1, ARFGAP1, PLA2G2F, PLA2G6, MOGAT2, PLA2G2A, APOA5, ATP10D, PCYT1B,
LYPLA1, PLA2G12A, PLA2G2E, PLB1, ATP8A1, PLA2G4A, ATP11C, PLA2G4F, PLA2G4B, SGMS2, ATP10A, CLC, PLSCR1, PLSCR3, PLA2G2C, PLA2G3, ATP8B4, ATP11B, PNPLA6, PLA2G4D, PCTP, PLA2G5, CEPT1, PLD4, PLA2G15,
ATP8A2, ATP9A
